Organism: Mus musculus
Source: Mouse Genome Informatics, Mammalian Phenotype annotations of single-gene genotypes

Genes whose perturbation gives this phenotype (5):
- Tns1 (tensin 1): Tns1<tm1Efu>/Tns1<tm1Efu> PMID:9087448
- Cybb (cytochrome b-245, beta polypeptide): Cybb<tm1Din>/Y PMID:18596078
- Rgs4 (regulator of G-protein signaling 4): Rgs4<tm1.1Amus>/Rgs4<tm1.1Amus> PMID:19958325
- Agtr2 (angiotensin II receptor, type 2): Agtr2<tm1Tin>/Y PMID:10620200; Agtr2<tm1Tin>/Agtr2<tm1Tin> PMID:10620200
- Mas1 (MAS1 proto-oncogene, G protein-coupled receptor): Mas1<tm1Bdr>/Mas1<tm1Bdr> PMID:19262461

Phenotype: decreased renal plasma flow rate
less than the normal volume of plasma passing through the kidney per unit time
Identifier: MP:0005526
Synonyms: reduced renal plasma flow rate
Parent terms: is a abnormal renal plasma flow rate
